Organism: Homo sapiens
Source: Enrichr library Jensen COMPARTMENTS
Set type: proteins located in a subcellular compartment
Resource: http://compartments.jensenlab.org/

Genes (17):
- IFIT1 (interferon induced protein with tetratricopeptide repeats 1)
- PI4K2A (phosphatidylinositol 4-kinase type 2 alpha)
- PI4KA (phosphatidylinositol 4-kinase alpha)
- DYNLT1 (dynein light chain Tctex-type 1)
- C4BPA (complement component 4 binding protein alpha)
- DERL1 (derlin 1)
- FMR1 (fragile X messenger ribonucleoprotein 1)
- RAB29 (RAB29, member RAS oncogene family)
- TAP2 (transporter 2, ATP binding cassette subfamily B member)
- BICD1 (BICD cargo adaptor 1)
- AXL (AXL receptor tyrosine kinase)
- C4BPB (complement component 4 binding protein beta)
- TAP1 (transporter 1, ATP binding cassette subfamily B member)
- C4B (complement C4B (Chido/Rodgers blood group))
- SCO1 (synthesis of cytochrome C oxidase 1)
- LMAN1 (lectin, mannose binding 1)
- AQP1 (aquaporin 1 (Colton blood group))

Set: Other organism
